Organism: Homo sapiens
Source: Enrichr library Azimuth Cell Types 2021
Set type: marker genes of a cell type
Resource: https://azimuth.hubmapconsortium.org/

Genes (10):
BIRC3, CCL22, CCR7, CSF2RA, DAPP1, FSCN1, GSN, ID2, LAMP3, TXN

Gene set: Myeloid Dendritic Type 1 CL0000782
